Organism: Mus musculus
Source: Alliance of Genome Resources disease annotations
Evidence codes: IEA electronic annotation

Associated genes (1):
- Erlin1 (ER lipid raft associated 1): implicated via orthology, IEA based on ERLIN1 (Hsa)

Disease: hereditary spastic paraplegia 62
A hereditary spastic paraplegia that has material basis in mutation in the ERLIN1 gene on chromosome 10q24.
Identifier: DOID:0110813
Synonyms: autosomal recessive spastic paraplegia 62; autosomal recessive spastic paraplegia type 62; spastic paraplegia-62; SPG62
Parent terms: is a autosomal recessive disease; is a hereditary spastic paraplegia
